Gene list: Vitamin B 12
Species: Homo sapiens
Database: Enrichr library PhenGenI Association 2021
Set type: genes mapped to variants associated with a trait
Resource: https://www.ncbi.nlm.nih.gov/gap/phegeni

Genes (71):
ACTRT2, AJAP1, ARHGEF2, ASS1P10, ASS1P12, AXDND1, CALM2P1, CASC17, CDRT8, CELF2, CFAP299, CICP10, CLYBL, CSNK1A1, CUBN, CWC22, DERL1, DIRC3, FGF5, FOXK1, FUT2, FUT6, GADL1, GPX1P2, ITPR1,
LGI2, LINC00923, LINC01134, LOC101927437, LOC285097, MAMSTR, MAST3, MATN1, MIR1202, MIR145, MIR4759, MIR8068, MMUT, MS4A3, NMTRV-TAC1-1, NPHS2, NRXN1, OR2BH1P, OSBPL9P3, PLAG1, PMP22, POMGNT2, PRDM8, PRELID2, PTPRT,
PTPRU, RAB5A, RASIP1, RGS7, RPL21P72, RPL3P9, RPL7AP57, SCHLAP1, SDR16C5, SEMA4B, SLC25A2, SNRK, SPATA8, SULT2B1, TCN1, THAP12P7, TMEM215, TNP1, TTC34, UBQLN4, WWOX
